GO term: AMP salvage
Species: Xenopus tropicalis
Database: Gene Ontology annotations
Description: The chemical reactions and pathways resulting in the formation of adenosine monophosphate (AMP) from derivatives of it (either adenine, ADP or adenosine 3',5'-bisphosphate) without de novo synthesis.
Identifier: GO:0044209
Synonyms: adenosine monophosphate salvage; AMP biosynthetic process via salvage pathway
Parent terms: is a AMP biosynthetic process; is a purine ribonucleotide salvage
Aspect: biological process
Evidence codes: IBA biological aspect of ancestor; IEA electronic annotation

Genes annotated directly (4):
- aprt (adenine phosphoribosyltransferase): acts upstream of or within, IEA | involved in, IBA
- LOC100145149: involved in, IBA
- aprtl (adenine phosphoribosyltransferase like): involved in, IBA
- adk (adenosine kinase): acts upstream of or within, IEA
